# REACTOME_CHAHP_COMPLEX_ASSEMBLY

Organism: Homo sapiens
Source: MSigDB 2026.2.Hs, Reactome pathways

ChAHP complex assembly

Members (62):
ADNP, ADNP2, CBX1, CBX3, CHD4, H2AB1, H2AC14, H2AC18, H2AC19, H2AC20, H2AC4, H2AC6, H2AC7, H2AC8, H2AJ, H2AX, H2AZ2, H2BC1, H2BC10, H2BC11, H2BC12, H2BC12L, H2BC13, H2BC14, H2BC15,
H2BC17, H2BC21, H2BC26, H2BC3, H2BC4, H2BC5, H2BC6, H2BC7, H2BC8, H2BC9, H3C1, H3C10, H3C11, H3C12, H3C13, H3C14, H3C15, H3C2, H3C3, H3C4, H3C6, H3C7, H3C8, H4C1, H4C11,
H4C12, H4C13, H4C14, H4C15, H4C16, H4C2, H4C3, H4C4, H4C5, H4C6, H4C8, H4C9

Exact source: R-HSA-9940465
